# Keratosis follicularis spinulosa decalvans

Organism: Homo sapiens
Source: Enrichr library Rare Diseases AutoRIF Gene Lists
Set type: genes associated with a disease
Resource: https://amp.pharm.mssm.edu/geneshot/

Genes (19):
ABCA4, CDH3, CHST6, COL8A2, GLA, GSN, KARS1, KRT12, KRT3, LAT, LCAT, LPP, MBTPS1, MBTPS2, MSN, PDHA1, PRX, SAT1, TGFBI
